Organism: Homo sapiens
Source: Enrichr library lncHUB lncRNA Co-Expression
Set type: genes whose expression correlates most with the named gene across public RNA-seq samples
Resource: https://amp.pharm.mssm.edu/lnchub/

Genes (100):
- POU6F1 (POU class 6 homeobox 1)
- MPRIP (myosin phosphatase Rho interacting protein)
- ZNF501 (zinc finger protein 501)
- ZFP28 (ZFP28 zinc finger protein)
- RAB9B (RAB9B, member RAS oncogene family)
- RASL12 (RAS like family 12)
- ERVW-1 (endogenous retrovirus group W member 1, envelope)
- DDX4 (DEAD-box helicase 4)
- VRTN (vertebrae development associated)
- ZNF98 (zinc finger protein 98)
- FERMT2 (FERM domain containing kindlin 2)
- CECR2 (CECR2 histone acetyl-lysine reader)
- ZNF716 (zinc finger protein 716)
- TBPL2 (TATA-box binding protein like 2)
- POU5F1B (POU class 5 homeobox 1B)
- KHDC3L (KH domain containing 3 like, subcortical maternal complex member)
- POU5F1 (POU class 5 homeobox 1)
- HERC5 (HECT and RLD domain containing E3 ubiquitin protein ligase 5)
- NR6A1 (nuclear receptor subfamily 6 group A member 1)
- C8orf88 (chromosome 8 open reading frame 88)
- C13orf42 (chromosome 13 open reading frame 42)
- ZNF728 (zinc finger protein 728)
- PLXNA4 (plexin A4)
- ZNF490 (zinc finger protein 490)
- RBMXL2 (RBMX like 2)
- ZNF723 (zinc finger protein 723)
- ARHGEF10 (Rho guanine nucleotide exchange factor 10)
- PHTF2 (putative homeodomain transcription factor 2)
- HIC2 (HIC ZBTB transcriptional repressor 2)
- REDIC1 (regulator of DNA class I crossover intermediates 1)
- DDX43 (DEAD-box helicase 43)
- FAM184A (family with sequence similarity 184 member A)
- ZNF781 (zinc finger protein 781 (pseudogene))
- ZNF99 (zinc finger protein 99)
- MTMR9 (myotubularin related protein 9)
- FGF13 (fibroblast growth factor 13)
- ZNF778 (zinc finger protein 778)
- ZNF134 (zinc finger protein 134)
- NLRP9 (NLR family pyrin domain containing 9)
- ZNF705D (zinc finger protein 705D)
- SORBS1 (sorbin and SH3 domain containing 1)
- KAT7 (lysine acetyltransferase 7)
- ZAN (zonadhesin)
- NANOG (Nanog homeobox)
- SLC35A5 (solute carrier family 35 member A5)
- ABCD4 (ATP binding cassette subfamily D member 4)
- ZNF492 (zinc finger protein 492)
- ZNF676 (zinc finger protein 676)
- ZNF534 (zinc finger protein 534)
- ITSN1 (intersectin 1)
- GPRASP3 (G protein-coupled receptor associated sorting protein family member 3)
- ZNF705B (zinc finger protein 705B)
- TIGD7 (tigger transposable element derived 7)
- RNF17 (ring finger protein 17)
- ZNF729 (zinc finger protein 729)
- PHC1 (polyhomeotic homolog 1)
- USP6 (ubiquitin specific peptidase 6)
- ZNF502 (zinc finger protein 502)
- GID4 (GID complex subunit 4 homolog)
- CPEB1 (cytoplasmic polyadenylation element binding protein 1)
- GKAP1 (G kinase anchoring protein 1)
- RASL10B (RAS like family 10 member B)
- C19orf85 (chromosome 19 open reading frame 85)
- DMD (dystrophin)
- KLHL10 (kelch like family member 10)
- NATD1 (N-acetyltransferase domain containing 1)
- SOCS4 (suppressor of cytokine signaling 4)
- NANOGP8 (Nanog homeobox retrogene P8)
- PRR23A (proline rich 23A)
- HYAL4 (hyaluronidase 4)
- DPPA5 (developmental pluripotency associated 5)
- GABRA3 (gamma-aminobutyric acid type A receptor subunit alpha3)
- KLHL18 (kelch like family member 18)
- DACT3 (dishevelled binding antagonist of beta catenin 3)
- L1TD1 (LINE1 type transposase domain containing 1)
- NANOS3 (nanos C2HC-type zinc finger 3)
- AKAP3 (A-kinase anchoring protein 3)
- CASTOR2 (cytosolic arginine sensor for mTORC1 subunit 2)
- RNF216 (ring finger protein 216)
- VENTX (VENT homeobox)
- CLEC4D (C-type lectin domain family 4 member D)
- ZNF470 (zinc finger protein 470)
- ZFP42 (ZFP42 zinc finger protein)
- KLRG2 (killer cell lectin like receptor G2)
- ZNF578 (zinc finger protein 578)
- SALL4 (spalt like transcription factor 4)
- ADD2 (adducin 2)
- RAB15 (RAB15, member RAS oncogene family)
- FBXO36 (F-box protein 36)
- PNMA1 (PNMA family member 1)
- HDGFL1 (HDGF like 1)
- AOC3 (amine oxidase copper containing 3)
- ZBTB39 (zinc finger and BTB domain containing 39)
- HFM1 (helicase for meiosis 1)
- TET1 (tet methylcytosine dioxygenase 1)
- ZNF560 (zinc finger protein 560)
- ZIK1 (zinc finger protein interacting with K protein 1)
- TMEM170A (transmembrane protein 170A)
- GRM2 (glutamate metabotropic receptor 2)
- MKRN1 (makorin ring finger protein 1)

Gene list: FGF13-AS1
